Enalapril maleate
Homo sapiens, DSigDB

Evidence: PubChem bioassay activity

Targets (3):
- ARRB1 (arrestin beta 1)
- INS (insulin)
- ABCB1 (ATP binding cassette subfamily B member 1)
